Rag2 (recombination activating gene 2) (part 3 of 4)
Mus musculus, TFLink, small- and large-scale evidence

Targets, continued:
Morf4l2, Morn1, Morn2, Morn5, Mosmo, Mospd1, Mospd2, Mospd3, Mov10, Moxd1, Mpc1, Mpc2, Mpdu1, Mpg, Mphosph10, Mphosph6, Mphosph8, Mphosph9, Mpi, Mplkip, Mpnd, Mpp1, Mpp2, Mpp3, Mpp4,
Mpp7, Mppe1, Mprip, Mpst, Mpv17, Mpv17l, Mpv17l2, Mpz, Mpzl1, Mpzl2, Mpzl3, Mr1, Mras, Mre11a, Mrfap1, Mrgbp, Mrgpre, Mri1, Mrm1, Mrm2, Mrm3, Mrnip, Mro, Mroh1, Mroh2a,
Mroh5, Mroh7, Mroh8, Mrpl1, Mrpl10, Mrpl11, Mrpl12, Mrpl13, Mrpl14, Mrpl15, Mrpl16, Mrpl17, Mrpl18, Mrpl19, Mrpl2, Mrpl20, Mrpl21, Mrpl22, Mrpl24, Mrpl27, Mrpl28, Mrpl3, Mrpl30, Mrpl32, Mrpl33,
Mrpl34, Mrpl35, Mrpl37, Mrpl38, Mrpl39, Mrpl4, Mrpl40, Mrpl41, Mrpl42, Mrpl43, Mrpl44, Mrpl45, Mrpl46, Mrpl47, Mrpl48, Mrpl49, Mrpl50, Mrpl51, Mrpl52, Mrpl53, Mrpl54, Mrpl55, Mrpl57, Mrpl58, Mrpl9,
Mrps10, Mrps11, Mrps12, Mrps14, Mrps15, Mrps16, Mrps17, Mrps18a, Mrps18b, Mrps18c, Mrps2, Mrps21, Mrps22, Mrps23, Mrps25, Mrps26, Mrps27, Mrps28, Mrps30, Mrps31, Mrps33, Mrps34, Mrps35, Mrps5, Mrps6,
Mrps7, Mrps9, Mrrf, Mrs2, Mrtfa, Mrtfb, Mrto4, Ms4a1, Ms4a4c, Ms4a6b, Msantd1, Msantd2, Msantd3, Msh2, Msh3, Msh4, Msh5, Msh6, Msi2, Msl1, Msl2, Msl3, Msl3l2, Msn, Msrb1,
Msrb2, Mst1, Mst1r, Msto1, Mta1, Mta2, Mta3, Mtap, Mtarc2, Mtbp, Mtch1, Mtch2, Mtcl1, Mtcl2, Mtco1, Mtco2, Mtcp1, Mtdh, Mterf1a, Mterf1b, Mterf2, Mterf3, Mterf4, Mtf1, Mtf2,
Mtfmt, Mtfp1, Mtfr1, Mtfr1l, Mtfr2, Mtg1, Mtg2, Mthfd1, Mthfd1l, Mthfd2, Mthfd2l, Mthfr, Mthfs, Mthfsd, Mthfsl, Mtif2, Mtif3, Mtln, Mtm1, Mtmr1, Mtmr10, Mtmr11, Mtmr12, Mtmr14, Mtmr2,
Mtmr3, Mtmr4, Mtmr6, Mtmr9, Mtnap1, Mtnd1, Mtnd2, Mtnd5, Mtnd6, Mto1, Mtor, Mtpap, Mtpn, Mtr, Mtres1, Mtrex, Mtrf1, Mtrf1l, Mtrr, Mtss1, Mtss2, Mttp, Mturn, Mtus2, Mtx1,
Mtx2, Mtx3, Muc1, Mul1, Mus81, Mutyh, Mvb12a, Mvb12b, Mvd, Mvk, Mvp, Mx1, Mx2, Mxd1, Mxd3, Mxd4, Mxi1, Mxra7, Mxra8, Myadm, Myadml2, Myb, Mybbp1a, Mybl2, Myc,
Mycbp, Mycbp2, Mycbpap, Mycl, Mycn, Myd88, Mydgf, Myef2, Myg1, Myh10, Myh9, Myl10, Myl12a, Myl12b, Myl4, Myl6, Myl6b, Mylip, Mylk3, Mylpf, Mynn, Myo10, Myo18a, Myo19, Myo1c,
Myo1d, Myo1f, Myo1g, Myo1h, Myo5a, Myo5b, Myo6, Myo7a, Myo9a, Myo9b, Myof, Mypop, Myrf, Mysm1, Myzap, Mzb1, Mzf1, Mzt1, Mzt2, N4bp1, N4bp2, N4bp2l1, N4bp2l2, N4bp3, Naa10,
Naa12, Naa15, Naa16, Naa20, Naa25, Naa30, Naa35, Naa38, Naa40, Naa50, Naa60, Naaa, Nab1, Nab2, Nabp1, Nabp2, Naca, Nacc1, Nacc2, Nadk, Nadk2, Nadsyn1, Nae1, Naf1, Naga,
Nagk, Naglu, Nagpa, Naip5, Naip6, Nampt, Nanos1, Nanp, Nans, Nap1l1, Nap1l3, Nap1l4, Napa, Napb, Napepld, Napg, Naprt, Napsa, Narf, Nars1, Nars2, Nasp, Nat10, Nat2, Nat8f1,
Nat8f4, Nat8l, Nat9, Natd1, Nav1, Nav2, Naxd, Naxe, Nbas, Nbdy, Nbea, Nbeal1, Nbeal2, Nbn, Nbr1, Ncald, Ncam1, Ncapd2, Ncapg, Ncapg2, Ncaph, Ncaph2, Ncbp1, Ncbp2, Ncbp2as2,
Ncbp3, Ncdn, Nceh1, Ncf1, Ncf2, Ncf4, Nck1, Nck2, Nckap1, Nckap1l, Nckap5l, Nckipsd, Ncln, Ncmap, Ncoa1, Ncoa2, Ncoa4, Ncoa5, Ncoa6, Ncoa7, Ncor2, Ncs1, Ncstn, Ndc1, Ndc80,
Nde1, Ndel1, Ndfip1, Ndfip2, Ndnf, Ndor1, Ndrg1, Ndrg2, Ndrg3, Ndrg4, Ndufa1, Ndufa10, Ndufa11, Ndufa12, Ndufa13, Ndufa2, Ndufa3, Ndufa5, Ndufa6, Ndufa7, Ndufa9, Ndufab1, Ndufaf1, Ndufaf2, Ndufaf3,
Ndufaf4, Ndufaf5, Ndufaf6, Ndufaf7, Ndufaf8, Ndufb10, Ndufb11, Ndufb2, Ndufb3, Ndufb4, Ndufb5, Ndufb6, Ndufb7, Ndufb8, Ndufb9, Ndufc1, Ndufc2, Ndufs1, Ndufs2, Ndufs3, Ndufs4, Ndufs5, Ndufs6, Ndufs7, Ndufs8,
Ndufv1, Ndufv2, Ndufv3, Neb, Nebl, Necab3, Necap1, Necap2, Nectin1, Nectin3, Nedd1, Nedd4, Nedd4l, Nedd8, Nedd9, Neil1, Neil2, Neil3, Nek1, Nek10, Nek11, Nek2, Nek3, Nek4, Nek6,
Nek7, Nek8, Nek9, Nelfa, Nelfb, Nelfcd, Nelfe, Nemf, Nemp1, Nemp2, Nenf, Net1, Neu1, Neu3, Neurl1a, Neurl1b, Neurl2, Neurl3, Neurl4, Nexn, Nf1, Nf2, Nfam1, Nfat5, Nfatc2,
Nfatc2ip, Nfatc3, Nfe2l1, Nfe2l2, Nfe2l3, Nfia, Nfic, Nfil3, Nfix, Nfkb1, Nfkb2, Nfkbia, Nfkbib, Nfkbid, Nfkbie, Nfkbil1, Nfkbiz, Nfrkb, Nfs1, Nfu1, Nfx1, Nfxl1, Nfya, Nfyb, Nfyc,
Ngdn, Ngly1, Ngrn, Nhej1, Nherf1, Nherf2, Nhlrc1, Nhlrc2, Nhlrc3, Nhp2, Nhsl1, Nhsl2, Niban1, Niban2, Niban3, Nicn1, Nicol1, Nif3l1, Nifk, Nim1k, Nin, Ninj1, Ninj2, Ninl, Nip7,
Nipa1, Nipa2, Nipal1, Nipal3, Nipbl, Nipsnap1, Nipsnap2, Nipsnap3b, Nisch, Nit1, Nit2, Nkap, Nkapd1, Nkapl, Nkd1, Nkd2, Nkiras1, Nkiras2, Nkrf, Nktr, Nle1, Nlgn2, Nlk, Nln, Nlrc3,
Nlrc4, Nlrp1a, Nlrp1b, Nlrp3, Nlrx1, Nmb, Nmbr, Nmd3, Nme1, Nme2, Nme3, Nme4, Nme5, Nme6, Nme7, Nmi, Nmnat1, Nmnat3, Nmral1, Nmrk1, Nmt1, Nmt2, Nnt, Noa1, Noazfp,
Nob1, Noc2l, Noc3l, Noc4l, Noct, Nod1, Nod2, Nog, Nol10, Nol12, Nol3, Nol4l, Nol6, Nol7, Nol8, Nol9, Nolc1, Nom1, Nomo1, Nono, Nop10, Nop14, Nop16, Nop2, Nop53,
Nop56, Nop58, Nop9, Nopchap1, Nos1ap, Nosip, Notch1, Notch3, Notum, Noxo1, Npas2, Npat, Npc1, Npc2, Npcd, Npdc1, Npepl1, Npepps, Npff, Nphp1, Nphp3, Nphp4, Nphs2, Npl, Nploc4,
Npm1, Npm3, Npnt, Nppc, Npr1, Npr2, Nprl2, Nprl3, Nptn, Nptxr, Nqo2, Nr1d1, Nr1d2, Nr1h2, Nr1h3, Nr2c1, Nr2c2, Nr2c2ap, Nr2f1, Nr2f6, Nr3c2, Nr4a1, Nr4a2, Nr4a3, Nr6a1,
Nradd, Nrap, Nrarp, Nras, Nrbf2, Nrbp1, Nrdc, Nrde2, Nrep, Nrf1, Nrg2, Nrg4, Nrgn, Nrip1, Nrip3, Nrm, Nrp1, Nrp2, Nrros, Nrtn, Nrxn1, Nrxn2, Nrxn3, Nsa2, Nsd2,
Nsd3, Nsdhl, Nsf, Nsfl1c, Nsg1, Nsg2, Nsl1, Nsmaf, Nsmce1, Nsmce2, Nsmce3, Nsmce4a, Nsmf, Nsrp1, Nsun2, Nsun3, Nsun4, Nsun5, Nsun6, Nsun7, Nt5c, Nt5c2, Nt5c3, Nt5c3b, Nt5dc1,
Nt5dc3, Nt5m, Ntan1, Ntaq1, Nthl1, Ntmt1, Ntn1, Ntn3, Ntng1, Ntng2, Ntpcr, Ntrk3, Nuak1, Nuak2, Nub1, Nubp1, Nubp2, Nubpl, Nucb1, Nucb2, Nucks1, Nucleolin, Nudc, Nudcd1, Nudcd2,
Nudcd3, Nudt1, Nudt12, Nudt13, Nudt14, Nudt16, Nudt16l1, Nudt17, Nudt18, Nudt19, Nudt2, Nudt21, Nudt22, Nudt3, Nudt4, Nudt5, Nudt6, Nudt7, Nudt8, Nudt9, Nuf2, Nufip1, Nufip2, Nuggc, Numa1,
Numb, Numbl, Nup107, Nup133, Nup153, Nup155, Nup188, Nup205, Nup210, Nup214, Nup35, Nup37, Nup42, Nup43, Nup50, Nup54, Nup58, Nup62cl, Nup85, Nup88, Nup93, Nupr1, Nupr2, Nus1, Nusap1,
Nutf2, Nvl, Nwd1, Nxf1, Nxn, Nxnl2, Nxpe2, Nxpe3, Nxpe4, Nxph3, Nxt1, Nxt2, Nyap1, Nynrin, Oacyl, Oaf, Oard1, Oas1a, Oas1b, Oas1c, Oas1h, Oas2, Oas3, Oasl1, Oasl2,
Oat, Oaz1, Oaz2, Obi1, Obsl1, Ocel1, Ociad1, Ociad2, Ocrl, Odad1, Odad3, Odad4, Odc1, Odf2, Odf2l, Odr4, Ofd1, Oga, Ogdh, Ogdhl, Ogfod1, Ogfod2, Ogfod3, Ogfr, Ogfrl1,
Ogg1, Ogt, Oip5, Ola1, Olfm1, Olfml2a, Olfml2b, Olfml3, Olig3, Oma1, Onecut3, Opa1, Opa3, Ophn1, Opn3, Oprl1, Optn, Or10aa1, Or12j3, Or51f1, Or5af1, Or5w14, Or6c2b, Or8g53, Or9k2b,
Orai1, Orai2, Orai3, Orc1, Orc2, Orc3, Orc4, Orc5, Orc6, Ormdl1, Ormdl2, Ormdl3, Osbp, Osbp2, Osbpl10, Osbpl11, Osbpl1a, Osbpl2, Osbpl3, Osbpl5, Osbpl7, Osbpl8, Osbpl9, Oscar, Oscp1,
Oser1, Osgep, Osgepl1, Osgin2, Osm, Ost4, Ostc, Ostf1, Ostm1, Otop2, Otos, Otub1, Otub2, Otud1, Otud3, Otud4, Otud5, Otud6b, Otud7a, Otud7b, Otulin, Otulinl, Ovca2, Ovol1, Oxa1l,
Oxct1, Oxld1, Oxnad1, Oxr1, Oxsm, Oxsr1, P2rx1, P2rx3, P2rx4, P2rx7, P2ry1, P2ry10, P2ry10b, P2ry12, P2ry13, P2ry14, P2ry2, P3h1, P3h4, P4ha1, P4ha2, P4hb, P4htm, Pa2g4, Pabir1,
Pabir2, Pabpc1, Pabpc1l, Pabpc4, Pabpn1, Pacc1, Pacrg, Pacrgl, Pacs1, Pacs2, Pacsin1, Pacsin2, Pacsin3, Padi2, Padi3, Padi4, Paf1, Pafah1b1, Pafah1b2, Pafah1b3, Pafah2, Pag1, Pagr1a, Pagr1b, Paics,
Paip1, Paip2, Paip2b, Pak1, Pak1ip1, Pak2, Pak4, Pak6, Pakap, Palb2, Palld, Palm, Palm3, Pals1, Pals2, Pam, Pan2, Pan3, Pank1, Pank2, Pank3, Pank4, Panx1, Paox, Papola,
Papolg, Papss1, Paqr3, Paqr4, Paqr5, Paqr7, Paqr8, Paqr9, Pard3, Pard3b, Pard6a, Pard6b, Pard6g, Parg, Park7, Parl, Parp10, Parp11, Parp12, Parp14, Parp2, Parp3, Parp4, Parp6, Parp8,
Parp9, Parpbp, Pars2, Parvg, Pask, Pate2, Patj, Patl1, Patz1, Pawr, Pax5, Pax6, Paxbp1, Paxip1, Paxx, Pbdc1, Pbk, Pbld1, Pbld2, Pbrm1, Pbx1, Pbx2, Pbx3, Pbx4, Pbxip1,
Pcbd2, Pcbp1, Pcbp2, Pcbp3, Pcbp4, Pcca, Pccb, Pcdh1, Pcdh17, Pcdh19, Pcdh7, Pcdh8, Pcdh9, Pcdhb1, Pcdhb22, Pcdhga11, Pcdhga2, Pcdhga5, Pcdhgb5, Pcdhgb6, Pcdhgb7, Pcdhgc3, Pcdhgc4, Pced1a, Pced1b,
Pcf11, Pcgf1, Pcgf2, Pcgf3, Pcgf5, Pcgf6, Pcid2, Pcif1, Pck2, Pclaf, Pcm1, Pcmt1, Pcmtd1, Pcmtd2, Pcna, Pcnp, Pcnt, Pcnx1, Pcnx3, Pcnx4, Pcp4, Pcp4l1, Pcsk1, Pcsk4, Pcsk7,
Pctp, Pcx, Pcyox1, Pcyox1l, Pcyt1a, Pcyt2, Pdap1, Pdcd1, Pdcd10, Pdcd11, Pdcd2, Pdcd2l, Pdcd4, Pdcd5, Pdcd6, Pdcd6ip, Pdcd7, Pdcl, Pdcl3, Pde10a, Pde11a, Pde12, Pde1b, Pde3b, Pde4a,
Pde4b, Pde4c, Pde4d, Pde4dip, Pde5a, Pde6a, Pde6d, Pde7a, Pde7b, Pde8a, Pde9a, Pdf, Pdgfa, Pdgfc, Pdgfrb, Pdha1, Pdhb, Pdhx, Pdia3, Pdia4, Pdia5, Pdia6, Pdik1l, Pdk1, Pdk2,
Pdk3, Pdlim1, Pdlim2, Pdlim4, Pdlim5, Pdlim7, Pdp1, Pdp2, Pdpk1, Pdpr, Pdrg1, Pds5a, Pds5b, Pdss1, Pdss2, Pdxdc1, Pdxk, Pdxp, Pdzd11, Pdzd2, Pdzd4, Pdzd7, Pdzd8, Pdzd9, Pdzrn3,
Pea15a, Peak1, Pear1, Pebp1, Pecam1, Pecr, Peds1, Pef1, Peg10, Peli1, Peli2, Peli3, Pelo, Pelp1, Pemt, Pepd, Per1, Per2, Per3, Perp, Pes1, Pet100, Pet117, Pex1, Pex10,
Pex11a, Pex11b, Pex11g, Pex12, Pex13, Pex14, Pex16, Pex19, Pex26, Pex3, Pex5, Pex6, Pex7, Pfas, Pfdn2, Pfdn4, Pfdn5, Pfdn6, Pfkfb1, Pfkfb2, Pfkfb3, Pfkfb4, Pfkl, Pfkm, Pfkp,
Pfn1, Pfn2, Pfn4, Pfpl, Pgam1, Pgam5, Pgap1, Pgap2, Pgap3, Pgap4, Pgap6, Pgbd1, Pgbd5, Pgd, Pgf, Pgghg, Pggt1b, Pgk1, Pgls, Pglyrp2, Pgm1, Pgm2, Pgm2l1, Pgm3, Pgp,
Pgpep1, Pgpep1l, Pgrmc1, Pgrmc2, Pgs1, Phactr1, Phactr2, Phactr4, Phax, Phb1, Phb2, Phc2, Phc3, Pheta1, Pheta2, Phf1, Phf10, Phf11, Phf11b, Phf12, Phf13, Phf14, Phf19, Phf2, Phf20,
Phf20l1, Phf21a, Phf21b, Phf23, Phf3, Phf5a, Phf6, Phf7, Phf8, Phgdh, Phip, Phka1, Phka2, Phkb, Phkg2, Phlda1, Phlda3, Phldb1, Phldb2, Phldb3, Phlpp1, Phlpp2, Phospho1, Phospho2, Phox2b,
Phpt1, Phrf1, Phtf1, Phtf2, Phxr2, Phyh, Phyhipl, Phykpl, Pi16, Pi4k2a, Pi4k2b, Pi4ka, Pi4kb, Pianp, Pias1, Pias2, Pias3, Pias4, Pibf1, Picalm, Pick1, Pidd1, Pierce2, Piezo1, Pif1,
Piga, Pigb, Pigc, Pigf, Pigg, Pigh, Pigk, Pigl, Pigm, Pign, Pigo, Pigp, Pigq, Pigs, Pigt, Pigu, Pigv, Pigw, Pigx, Pigyl, Pigz, Pih1d1, Pih1d2, Pik3ap1, Pik3c2a,
Pik3c2b, Pik3c3, Pik3ca, Pik3cb, Pik3cd, Pik3cg, Pik3ip1, Pik3r1, Pik3r2, Pik3r3, Pik3r4, Pik3r5, Pik3r6, Pikfyve, Pilrb2, Pim2, Pim3, Pimreg, Pin1, Pin4, Pink1, Pinlyp, Pinx1, Pip4k2a, Pip4k2b,
Pip4k2c, Pip4p1, Pip4p2, Pip5k1a, Pip5k1b, Pip5k1c, Pip5kl1, Pirb, Pisd, Pithd1, Pitpna, Pitpnb, Pitpnc1, Pitpnm1, Pitpnm2, Pitpnm3, Pitrm1, Pitx2, Pitx3, Pja1, Pja2, Pjvk, Pkd1, Pkd1l3, Pkd2l2,
Pkdcc, Pkhd1l1, Pkib, Pkig, Pkm, Pkmyt1, Pkn1, Pkn2, Pkn3, Pknox1, Pknox2, Pkp3, Pkp4, Pla2g12a, Pla2g15, Pla2g2c, Pla2g4a, Pla2g6, Pla2g7, Pla2r1, Plaa, Plaat1, Plaat3, Plag1, Plagl1,
Plagl2, Plat, Plau, Plaur, Plbd1, Plbd2, Plcb2, Plcb3, Plcb4, Plcd3, Plcg1, Plcg2, Plch2, Plcl1, Plcl2, Plcxd1, Plcxd2, Pld1, Pld2, Pld3, Pld4, Pld6, Plec, Plek, Plek2,
Plekha1, Plekha2, Plekha3, Plekha4, Plekha5, Plekha6, Plekha7, Plekha8, Plekhb1, Plekhb2, Plekhf1, Plekhf2, Plekhg1, Plekhg2, Plekhg3, Plekhg5, Plekhh1, Plekhh3, Plekhj1, Plekhm1, Plekhm2, Plekhm3, Plekho1, Plekho2, Plgrkt,
Plin2, Plin3, Plk1, Plk2, Plk3, Plk4, Pllp, Plod1, Plod2, Plod3, Plp2, Plpbp, Plpp1, Plpp3, Plpp5, Plpp6, Plppr2, Plppr3, Plrg1, Pls1, Pls3, Plscr1, Plscr3, Pltp, Plxdc1,
Plxdc2, Plxna1, Plxna3, Plxna4, Plxnb1, Plxnb2, Plxnc1, Plxnd1, Pm20d2, Pmaip1, Pmel, Pmepa1, Pmf1, Pml, Pmm1, Pmm2, Pmpca, Pmpcb, Pms1, Pms2, Pmvk, Pnck, Pnisr, Pnkd, Pnkp,
Pnma1, Pnma8a, Pnma8b, Pnmt, Pnn, Pno1, Pnp, Pnpla2, Pnpla7, Pnpla8, Pnpo, Pnpt1, Pnrc1, Pnrc2, Poc1a, Poc1b, Poc5, Podn, Podnl1, Podxl, Podxl2, Pofut1, Pofut2, Pofut4, Pogk,
Poglut1, Poglut2, Pogz, Pola1, Pola2, Polb, Pold1, Pold2, Pold3, Pold4, Poldip2, Poldip3, Pole, Pole2, Pole3, Pole4, Polg, Polg2, Polh, Poli, Polk, Poll, Polm, Poln, Polq,
Polr1a, Polr1b, Polr1c, Polr1d, Polr1e, Polr1f, Polr1g, Polr1h, Polr1has, Polr2a, Polr2b, Polr2c, Polr2d, Polr2e, Polr2f, Polr2g, Polr2h, Polr2i, Polr2j, Polr2k, Polr2l, Polr2m, Polr3a, Polr3b, Polr3c,
Polr3d, Polr3e, Polr3f, Polr3g, Polr3gl, Polr3h, Polr3k, Polrmt, Pom121, Pom121l2, Pomgnt1, Pomgnt2, Pomk, Pomp, Pomt1, Pomt2, Pon2, Pon3, Pop1, Pop4, Pop5, Pop7, Popdc1, Por, Porcn,
Pot1a, Pot1b, Pou2af1, Pou2af3, Pou2f1, Pou2f2, Pou4f1, Pou6f1, Ppa2, Ppan, Ppara, Ppard, Ppargc1b, Ppat, Ppbp, Ppcdc, Ppcs, Ppdpf, Ppfia1, Ppfia3, Ppfia4, Ppfibp1, Ppfibp2, Pphln1, Ppia,
Ppib, Ppid, Ppie, Ppif, Ppig, Ppih, Ppil1, Ppil2, Ppil3, Ppil4, Ppil6, Ppip5k1, Ppip5k2, Ppm1a, Ppm1b, Ppm1d, Ppm1e, Ppm1f, Ppm1g, Ppm1h, Ppm1j, Ppm1k, Ppm1l, Ppm1m, Ppme1,
Ppox, Ppp1ca, Ppp1cb, Ppp1cc, Ppp1r10, Ppp1r11, Ppp1r12a, Ppp1r12b, Ppp1r12c, Ppp1r13b, Ppp1r13l, Ppp1r14a, Ppp1r14b, Ppp1r15a, Ppp1r15b, Ppp1r16a, Ppp1r16b, Ppp1r18, Ppp1r1b, Ppp1r2, Ppp1r21, Ppp1r26, Ppp1r27, Ppp1r35, Ppp1r36,
Ppp1r36dn, Ppp1r37, Ppp1r3b, Ppp1r3e, Ppp1r3f, Ppp1r7, Ppp1r8, Ppp1r9a, Ppp1r9b, Ppp2ca, Ppp2cb, Ppp2r1a, Ppp2r1b, Ppp2r2a, Ppp2r2d, Ppp2r3a, Ppp2r3c, Ppp2r3d, Ppp2r5a, Ppp2r5b, Ppp2r5c, Ppp2r5d, Ppp2r5e, Ppp3ca, Ppp3cb,
Ppp3cc, Ppp3r1, Ppp4c, Ppp4r1, Ppp4r2, Ppp4r3a, Ppp4r3b, Ppp4r4, Ppp5c, Ppp6c, Ppp6r1, Ppp6r3, Pprc1, Ppt1, Ppt2, Ppwd1, Pqbp1, Pradc1, Praf2, Prag1, Prame62, Pramel12, Pramel7, Prc1, Prcc,
Prcp, Prdm1, Prdm10, Prdm11, Prdm15, Prdm16, Prdm2, Prdm4, Prdm5, Prdm8, Prdm9, Prdx1, Prdx2, Prdx3, Prdx4, Prdx5, Prdx6, Preb, Prelid1, Prelid2, Prelid3a, Prelid3b, Prep, Prepl, Prex1,
Prf1, Prg3, Prickle1, Prickle3, Prickle4, Prim1, Prim2, Prima1, Primpol, Prkaa1, Prkaa2, Prkab1, Prkab2, Prkaca, Prkacb, Prkag1, Prkag2, Prkag3, Prkar1a, Prkar1b, Prkar2a, Prkar2b, Prkca, Prkcb, Prkcd,
Prkce, Prkcg, Prkch, Prkci, Prkcq, Prkcsh, Prkcz, Prkd2, Prkd3, Prkdc, Prkn, Prkra, Prkrip1, Prkx, Prl7a1, Prl7b1, Prlr, Prmt2, Prmt3, Prmt5, Prmt6, Prmt7, Prmt9, Prn, Prnp,
Prob1, Proca1, Prodh, Prodh2, Prokr1, Prokr2, Prorp, Prorsd1, Pros1, Proser1, Proser3, Prox2, Prpf18, Prpf19, Prpf3, Prpf31, Prpf38a, Prpf38b, Prpf39, Prpf4, Prpf40a, Prpf40b, Prpf4b, Prpf6, Prpf8,
Prps1, Prps1l3, Prps2, Prpsap1, Prpsap2, Prr11, Prr12, Prr13, Prr14, Prr14l, Prr15, Prr29, Prr3, Prr7, Prrc1, Prrc2a, Prrc2b, Prrc2c, Prrg1, Prrg2, Prrg4, Prrt1, Prrt2, Prss12, Prss16,
Prss36, Prss41, Prss50, Prss57, Prtn3, Prune1, Prx, Prxl2a, Prxl2b, Prxl2c, Psap, Psat1, Psd3, Psd4, Psen1, Psen2, Psenen, Psg16, Psip1, Pskh1, Psma1, Psma2, Psma3, Psma4, Psma5,
Psma6, Psma7, Psma8, Psmb1, Psmb2, Psmb3, Psmb4, Psmb5, Psmb6, Psmb7, Psmb8, Psmb9, Psmc1, Psmc2, Psmc3, Psmc3ip, Psmc4, Psmc5, Psmc6, Psmd1, Psmd10, Psmd11, Psmd12, Psmd13, Psmd14,
Psmd2, Psmd3, Psmd4, Psmd5, Psmd6, Psmd7, Psmd8, Psmd9, Psme1, Psme2, Psme3, Psme3ip1, Psme4, Psmf1, Psmg1, Psmg2, Psmg3, Psmg4, Pspc1, Psph, Psrc1, Pstk, Pstpip1, Pstpip2, Ptbp1,
Ptbp2, Ptbp3, Ptcd1, Ptcd2, Ptcd3, Ptch1, Ptch2, Ptcra, Ptdss1, Ptdss2, Pten, Pter, Ptger1, Ptger3, Ptger4, Ptges, Ptges2, Ptges3, Ptges3l, Ptgfrn, Ptgr1, Ptgr2, Ptgr3, Ptgs1, Pth1r,
Ptk2, Ptk2b, Ptk7, Ptma, Ptms, Ptov1, Ptp4a1, Ptp4a2, Ptp4a3, Ptpa, Ptpdc1, Ptpn1, Ptpn11, Ptpn12, Ptpn13, Ptpn14, Ptpn18, Ptpn2, Ptpn21, Ptpn22, Ptpn23, Ptpn3, Ptpn4, Ptpn6, Ptpn7,
Ptpn9, Ptpra, Ptprc, Ptprcap, Ptpre, Ptprj, Ptprk, Ptprn2, Ptprr, Ptprs, Ptpru, Ptrh1, Ptrh2, Ptrhd1, Pts, Pttg1, Pttg1ip, Puf60, Pum1, Pum2, Pum3, Pura, Purb, Purg, Pus1,
Pus10, Pus3, Pus7, Pus7l, Pusl1, Pvr, Pwp2, Pwwp2a, Pwwp2b, Pwwp3a, Pxdc1, Pxk, Pxmp2, Pxmp4, Pxn, Pxylp1, Pycard, Pycr1, Pycr2, Pygb, Pygl, Pygm, Pygo2, Pym1, Pyroxd1,
Pyurf, Qars1, Qdpr, Qki, Qng1, Qpctl, Qrich1, Qrsl1, Qser1, Qsox1, Qsox2, Qtgal, Qtman, Qtrt1, Qtrt2, R3hcc1, R3hcc1l, R3hdm1, R3hdm2, R3hdm4, Rab10, Rab11a, Rab11b, Rab11fip1, Rab11fip2,
Rab11fip3, Rab11fip4, Rab11fip5, Rab12, Rab13, Rab14, Rab15, Rab18, Rab19, Rab1a, Rab1b, Rab21, Rab22a, Rab23, Rab24, Rab25, Rab26, Rab27a, Rab28, Rab29, Rab2a, Rab2b, Rab30, Rab31, Rab32,
Rab33a, Rab33b, Rab35, Rab36, Rab37, Rab38, Rab39a, Rab3a, Rab3d, Rab3gap1, Rab3gap2, Rab3il1, Rab3ip, Rab40b, Rab40c, Rab42, Rab43, Rab44, Rab4a, Rab4b, Rab5a, Rab5b, Rab5c, Rab5if, Rab6a,
Rab6b, Rab7, Rab8a, Rab8b, Rab9, Rabac1, Rabep1, Rabep2, Rabepk, Rabgap1, Rabgap1l, Rabgef1, Rabggta, Rabggtb, Rabif, Rabl2, Rabl3, Rabl6, Rac1, Rac2, Rac3, Racgap1, Rack1, Rad1, Rad17,
Rad18, Rad21, Rad23a, Rad23b, Rad50, Rad51, Rad51ap1, Rad51b, Rad51c, Rad51d, Rad52, Rad54b, Rad54l, Rad54l2, Rad9a, Rad9b, Rae1, Raf1, Rag1, Rag2, Rai1, Rala, Ralb, Ralbp1, Ralgapa1,
Ralgapa2, Ralgapb, Ralgds, Ralgps1, Ralgps2, Raly, Ramac, Ramacl, Ramp1, Ramp2, Ramp3, Ran, Ranbp1, Ranbp10, Ranbp17, Ranbp2, Ranbp3, Ranbp6, Ranbp9, Rangap1, Rangrf, Rap1a, Rap1b, Rap1gap, Rap1gds1,
Rap2a, Rap2c, Rapgef1, Rapgef2, Rapgef3, Rapgef6, Rapgefl1, Raph1, Rapsn, Rara, Rarg, Rarres1, Rars1, Rars2, Rasa1, Rasa2, Rasa3, Rasa4, Rasal1, Rasal2, Rasal3, Rasd1, Rasd2, Rasgef1a, Rasgef1c,
Rasgrf2, Rasgrp1, Rasgrp2, Rasgrp3, Rasgrp4, Rasl10a, Rasl10b, Rasl11a, Rasl11b, Rasl12, Rasl2-9, Rassf1, Rassf2, Rassf3, Rassf4, Rassf5, Rassf6, Rassf7, Rassf8, Raver1, Raver2, Rb1, Rb1cc1, Rbak, Rbbp4,
Rbbp5, Rbbp6, Rbbp7, Rbbp8, Rbbp9, Rbck1, Rbfa, Rbfox2, Rbfox3, Rbis, Rbks, Rbl1, Rbl2, Rbm10, Rbm12, Rbm12b1, Rbm12b2, Rbm14, Rbm15, Rbm15b, Rbm17, Rbm18, Rbm19, Rbm20, Rbm22,
Rbm24, Rbm25, Rbm26, Rbm27, Rbm3, Rbm33, Rbm34, Rbm38, Rbm39, Rbm4, Rbm41, Rbm42, Rbm43, Rbm44, Rbm45, Rbm47, Rbm48, Rbm4b, Rbm5, Rbm6, Rbm7, Rbm8a, Rbms1, Rbms2, Rbms3,
Rbmx, Rbmx2, Rbmxl1, Rbp3, Rbp7, Rbpj, Rbpjl, Rbpms, Rbpms2, Rbsn, Rbx1, Rc3h1, Rc3h2, Rcan1, Rcan2, Rcan3, Rcbtb1, Rcbtb2, Rcc1, Rcc1l, Rcc2, Rccd1, Rce1, Rchy1, Rcl1,
Rcn1, Rcn2, Rcn3, Rcor1, Rcor2, Rcor3, Rcsd1, Rd3l, Rdh10, Rdh11, Rdh12, Rdh13, Rdh14, Rdh5, Rdm1, Rdx, Reck, Recql, Recql4, Recql5, Reep2, Reep3, Reep4, Reep5, Reep6,
Rela, Relb, Relch, Rell1, Rell2, Reln, Relt, Rem2, Renbp, Repin1, Reps1, Reps2, Rer1, Rere, Resf1, Rest, Retreg1, Retreg2, Retreg3, Retsat, Rev1, Rev3l, Rex1bd, Rexo1, Rexo2,
Rexo4, Rexo5, Rfc1, Rfc2, Rfc3, Rfc4, Rfc5, Rfesd, Rffl, Rfk, Rflnb, Rfng, Rft1, Rftn1, Rfwd3, Rfx1, Rfx2, Rfx3, Rfx4, Rfx5, Rfx7, Rfxank, Rfxap, Rgl1, Rgl2,
Rgmb, Rgp1, Rgs1, Rgs10, Rgs12, Rgs14, Rgs16, Rgs18, Rgs19, Rgs2, Rgs3, Rgs4, Rgs7, Rgs7bp, Rgs9, Rgs9bp, Rhbdd1, Rhbdd2, Rhbdd3, Rhbdf2, Rhbdl3, Rhbg, Rhd, Rheb, Rhebl1,
Rhno1, Rhoa, Rhob, Rhobtb1, Rhobtb2, Rhobtb3, Rhoc, Rhof, Rhog, Rhoh, Rhoj, Rhoq, Rhot1, Rhot2, Rhou, Rhov, Rhpn2, Ribc1, Ric1, Ric3, Ric8a, Ric8b, Rictor, Rida, Rif1,
Rigi, Rilp, Rilpl1, Rilpl2, Rimkla, Rimklb, Rims3, Rin3, Ring1, Rinl, Rint1, Riok1, Riok2, Riok3, Riox1, Riox2, Ripk1, Ripk2, Ripk3, Ripor1, Ripor2, Ripor3, Ripply3, Rit1, Rita1,
Rlf, Rlim, Rmc1, Rmdn1, Rmdn2, Rmdn3, Rmi1, Rmi2, Rmnd1, Rmnd5a, Rmnd5b, Rmp64, Rnase12, Rnase4, Rnase6, Rnaseh1, Rnaseh2a, Rnaseh2b, Rnaseh2c, Rnasek, Rnasel, Rnaset2a, Rnaset2b, Rnd1, Rnd2,
Rnd3, Rnf10, Rnf103, Rnf11, Rnf111, Rnf113a1, Rnf114, Rnf115, Rnf121, Rnf122, Rnf123, Rnf126, Rnf128, Rnf13, Rnf130, Rnf135, Rnf138, Rnf139, Rnf14, Rnf141, Rnf144a, Rnf144b, Rnf145, Rnf146, Rnf149,
Rnf150, Rnf151, Rnf157, Rnf166, Rnf167, Rnf168, Rnf169, Rnf170, Rnf181, Rnf182, Rnf185, Rnf187, Rnf19a, Rnf19b, Rnf2, Rnf20, Rnf207, Rnf208, Rnf213, Rnf214, Rnf215, Rnf216, Rnf220, Rnf227, Rnf24,
Rnf25, Rnf26, Rnf31, Rnf32, Rnf34, Rnf38, Rnf39, Rnf4, Rnf40, Rnf41, Rnf43, Rnf44, Rnf5, Rnf6, Rnf7, Rnf7l, Rnf8, Rnft1, Rnft2, Rngtt, Rnh1, Rnls, Rnmt, Rnpc3, Rnpep,
Rnpepl1, Rnps1, Ro60, Robo3, Rock1, Rock2, Rogdi, Rom1, Romo1, Ropn1l, Rora, Rorc, Rp2, Rp9, Rpa1, Rpa3, Rpain, Rpap1, Rpap2, Rpap3, Rpe, Rpf1, Rpf2, Rpgr, Rpgrip1,
Rpgrip1l, Rph3al, Rpia, Rpl10, Rpl10a, Rpl11, Rpl12, Rpl13, Rpl13a, Rpl14, Rpl15, Rpl17, Rpl18, Rpl18a, Rpl19, Rpl21, Rpl22, Rpl22l1, Rpl23, Rpl23a, Rpl24, Rpl26, Rpl27, Rpl27a, Rpl28,
Rpl29, Rpl3, Rpl30, Rpl31, Rpl32, Rpl34, Rpl35, Rpl35a, Rpl36, Rpl36a, Rpl37, Rpl37a, Rpl38, Rpl39, Rpl4, Rpl41, Rpl5, Rpl6, Rpl7, Rpl7a, Rpl7l1, Rpl8, Rpl9, Rplp0, Rplp1,
Rplp2, Rpn1, Rpn2, Rpp14, Rpp21, Rpp25l, Rpp30, Rpp38, Rpp40, Rprd1a, Rprd1b, Rprd2, Rps10, Rps11, Rps12, Rps13, Rps14, Rps15, Rps15a, Rps16, Rps17, Rps18, Rps19, Rps19bp1, Rps2,
Rps20, Rps21, Rps23, Rps24, Rps25, Rps26, Rps27, Rps27a, Rps27l, Rps28, Rps29, Rps3, Rps3a1, Rps4x, Rps5, Rps6, Rps6ka1, Rps6ka2, Rps6ka3, Rps6ka4, Rps6ka5, Rps6ka6, Rps6kb1, Rps6kb2, Rps6kc1,
Rps6kl1, Rps7, Rps8, Rps9, Rpsa, Rptor, Rpusd1, Rpusd2, Rpusd3, Rpusd4, Rrad, Rraga, Rragb, Rragc, Rragd, Rras, Rras2, Rrbp1, Rreb1, Rrm1, Rrm2, Rrm2b, Rrn3, Rrp1, Rrp12,
Rrp15, Rrp1b, Rrp36, Rrp7a, Rrp8, Rrp9, Rrs1, Rsad1, Rsad2, Rsbn1, Rsbn1l, Rsf1, Rskr, Rsl1, Rsl1d1, Rsl24d1, Rsph1, Rsph3a, Rsph3b, Rsph9, Rspo3, Rspry1, Rsrc1, Rsrc2, Rsrp1,
Rsu1, Rtca, Rtcb, Rtel1, Rtf1, Rtf2, Rtkn2, Rtl5, Rtl6, Rtl8b, Rtl8c, Rtn3, Rtn4, Rtn4ip1, Rtn4r, Rtn4rl1, Rtn4rl2, Rtp4, Rtraf, Rttn, Rubcn, Rubcnl, Rufy1, Rufy2, Rufy3,
Rufy4, Rundc3a, Runx2, Runx3, Rusc1, Rusc2, Rusf1, Ruvbl1, Ruvbl2, Rwdd1, Rwdd2a, Rwdd2b, Rwdd3, Rwdd4a, Rxra, Rxrb, Rxylt1, Rybp, Ryk, Ryr1, S100a1, S100a10, S100a13, S100a14, S100a2,
S100a3, S100a6, S100a8, S100pbp, S1pr1, S1pr2, Saal1, Sac3d1, Sack1a, Sack1d, Sack1f, Sack1g, Sack1h, Sacm1l, Sacs, Sae1, Safb, Safb2, Sall2, Sall3, Samd1, Samd10, Samd11, Samd13, Samd14,
Samd15, Samd4, Samd8, Samd9l, Samhd1, Samm50, Samsn1, Samtor, Sanbr, Sap25, Sap30, Sap30bp, Sap30l, Sapcd1, Sapcd2, Sar1a, Sar1b, Saraf, Sardh, Sarm1, Sarnp, Sars1, Sars2, Sart1, Sart3,
Sash1, Sash3, Sass6, Sat1, Satb1, Satb2, Sav1, Saxo2, Saxo6, Saysd1, Sbds, Sbf1, Sbf2, Sbk1, Sbk2, Sbno1, Sbspon, Sc5d, Scaf1, Scaf11, Scaf4, Scaf8, Scai, Scamp1, Scamp2,
Scamp3, Scamp4, Scamp5, Scand1, Scap, Scarb1, Scarb2, Sccpdh, Scd1, Scd2, Scfd1, Scfd2, Scg3, Scg5, Scgb1c1, Schip1, Scimp, Scin, Sclt1, Scly, Scmh1, Scml2, Scml4, Scn1a, Scn2a,
Scn2b, Scn4b, Scn5a, Scn8a, Scnm1, Scnn1g, Sco1, Sco2, Scoc, Scp2, Scpep1, Scrib, Scrn2, Scrn3, Scrt1, Scube3, Scyl1, Scyl2, Scyl3, Sdad1, Sdc1, Sdc3, Sdc4, Sdcbp, Sdccag8,
Sde2, Sdf2, Sdf2l1, Sdf4, Sdha, Sdhaf2, Sdhaf3, Sdhaf4, Sdhb, Sdhc, Sdhd, Sdk1, Sdk2, Sdr39u1, Sdr42e1, Sec11a, Sec11c, Sec13, Sec14l1, Sec14l2, Sec16a, Sec22a, Sec22b, Sec22c, Sec23a,
Sec23b, Sec24a, Sec24b, Sec24c, Sec24d, Sec31a, Sec31b, Sec61a1, Sec61a2, Sec61b, Sec61g, Sec62, Sec63, Secisbp2, Secisbp2l, Seh1l, Sel1l, Sel1l3, Selenbp1, Selenof, Selenoh, Selenoi, Selenok, Selenom, Selenon,
Selenoo, Selenop, Selenos, Selenot, Selenow, Sell, Selplg, Sem1, Sema3b, Sema3d, Sema3f, Sema3g, Sema4a, Sema4b, Sema4c, Sema4d, Sema4g, Sema6a, Sema6b, Sema6c, Sema6d, Sema7a, Senp1, Senp2, Senp3,
Senp5, Senp6, Senp7, Senp8, Sephs1, Sephs2, Sepsecs, Septin1, Septin10, Septin11, Septin2, Septin4, Septin5, Septin6, Septin7, Septin8, Septin9, Serac1, Serbp1, Serf1, Serf2, Sergef, Serhl, Serinc1, Serinc3,
Serinc4, Serinc5, Serp1, Serp2, Serpina3f, Serpina3g, Serpinb1a, Serpinb3b, Serpinb6a, Serpinb6b, Serpinb9, Serpinf1, Serpini1, Sertad1, Sertad2, Sertad3, Sertad4, Sesn1, Sesn2, Sesn3, Sestd1, Set, Setbp1, Setd1a, Setd1b,
Setd2, Setd3, Setd5, Setd6, Setd7, Setdb2, Setmar, Setx, Sez6, Sez6l2, Sf1, Sf3a1, Sf3a2, Sf3a3, Sf3b1, Sf3b2, Sf3b3, Sf3b4, Sf3b6, Sfi1, Sfmbt1, Sfmbt2, Sfpq, Sfr1, Sfrp2,
Sfswap, Sft2d1, Sft2d2, Sfxn1, Sfxn2, Sfxn3, Sfxn4, Sfxn5, Sgcb, Sgce, Sgf29, Sgip1, Sgk1, Sgk3, Sgms1, Sgms2, Sgo1, Sgo2, Sgpl1, Sgpp1, Sgsh, Sgsm1, Sgsm2, Sgsm3, Sgta,
Sgtb, Sh2b1, Sh2b2, Sh2b3, Sh2d1a, Sh2d2a, Sh2d3c, Sh2d5, Sh3bgrl, Sh3bgrl2, Sh3bgrl3, Sh3bp1, Sh3bp2, Sh3bp4, Sh3bp5, Sh3bp5l, Sh3gl1, Sh3gl3, Sh3glb1, Sh3glb2, Sh3kbp1, Sh3pxd2a, Sh3pxd2b, Sh3rf1, Sh3rf3,
Sh3tc1, Sh3yl1, Shank3, Sharpin, Shb, Shc1, Shc4, Shcbp1, Shcbp1l, Shf, Shfl, Shisa2, Shisa5, Shisa7, Shisal2b, Shkbp1, Shld1, Shld2, Shmt1, Shoc2, Shox2, Shpk, Shprh, Shq1, Shroom3,
Siae, Siah1a, Siah1b, Siah2, Sidt1, Sidt2, Sigirr, Siglecg, Siglech, Sigmar1, Sik1, Sik2, Sik3, Sike1, Sil1, Simc1, Sin3a, Sin3b, Sinhcaf, Sipa1, Sipa1l1, Sipa1l3, Sir2l1, Siral2, Sirpa
